GOCC_MHC_PROTEIN_COMPLEX
Mus musculus, MSigDB 2026.2.Mm, GO cellular component

MHC protein complex

Exact source: GO:0042611

Members (26):
B2m, Cd74, H2-Aa, H2-Ab1, H2-D1, H2-DMa, H2-DMb1, H2-DMb2, H2-Ea, H2-Eb1, H2-Eb2, H2-K1, H2-M10.1, H2-M10.2, H2-M10.4, H2-M2, H2-M3, H2-Oa, H2-Ob, H2-Q1, H2-Q10, H2-Q2, H2-Q4, H2-Q6, H2-Q7,
H2-T23
